# GOBP_MYOTUBE_CELL_DEVELOPMENT

Organism: Mus musculus
Source: MSigDB 2026.2.Mm, GO biological process

myotube cell development

Members (50):
- Acta1 (actin alpha 1, skeletal muscle)
- Actn3 (actinin alpha 3)
- Ark2n (arkadia (RNF111) N-terminal like PKA signaling regulator 2N)
- Bcl2 (B cell leukemia/lymphoma 2)
- Bin3 (bridging integrator 3)
- Cacna1s (calcium channel, voltage-dependent, L type, alpha 1S subunit)
- Cav2 (caveolin 2)
- Cntnap1 (contactin associated protein-like 1)
- Cntnap2 (contactin associated protein-like 2)
- Col6a1 (collagen, type VI, alpha 1)
- Dcaf8 (DDB1 and CUL4 associated factor 8)
- Dmd (dystrophin, muscular dystrophy)
- Dner (delta/notch-like EGF repeat containing)
- Fbxo22 (F-box protein 22)
- Gpx1 (glutathione peroxidase 1)
- Hdac4 (histone deacetylase 4)
- Hdac5 (histone deacetylase 5)
- Hdac9 (histone deacetylase 9)
- Homer1 (homer scaffolding protein 1)
- Igf1 (insulin-like growth factor 1)
- Kel (Kell metallo-endopeptidase)
- Klhl40 (kelch-like 40)
- Large1 (LARGE xylosyl- and glucuronyltransferase 1)
- Lmod3 (leiomodin 3 (fetal))
- Mir351 (microRNA 351)
- Myf5 (myogenic factor 5)
- Myf6 (myogenic factor 6)
- Myod1 (myogenic differentiation 1)
- Myog (myogenin)
- Myorg (myogenesis regulating glycosidase (putative))
- Nfatc2 (nuclear factor of activated T cells, cytoplasmic, calcineurin dependent 2)
- Nfatc3 (nuclear factor of activated T cells, cytoplasmic, calcineurin dependent 3)
- P2rx2 (purinergic receptor P2X, ligand-gated ion channel, 2)
- Plec (plectin)
- Pmp22 (peripheral myelin protein 22)
- Ppp3ca (protein phosphatase 3, catalytic subunit, alpha isoform)
- Ppp3cb (protein phosphatase 3, catalytic subunit, beta isoform)
- Rcan1 (regulator of calcineurin 1)
- Ryr1 (ryanodine receptor 1, skeletal muscle)
- Selenon (selenoprotein N)
- Shox2 (SHOX homeobox 2)
- Ski (ski proto-oncogene)
- Smo (smoothened, frizzled class receptor)
- Smyd3 (SET and MYND domain containing 3)
- Spg11 (SPG11, spatacsin vesicle trafficking associated)
- Stac3 (SH3 and cysteine rich domain 3)
- Tmem182 (transmembrane protein 182)
- Trim63 (tripartite motif-containing 63)
- Wnt10b (WNT family member 10B)
- Xk (X-linked Kx blood group antigen, Kell and VPS13A binding protein)

Exact source: GO:0014904
